Organism: Mus musculus
Source: miEAA, miRTarBase mature

microRNAs (2):
mmu-miR-203-3p mmu-miR-466l-3p

microRNA set: Srsf12
